HEC108
Homo sapiens, Harmonizome dataset CCLE Cell Line Gene Expression Profiles

cell line derived from endometrium (Cancer Cell Line Encyclopedia)

Set type: cell line
Association: gene-cell line associations by differential expression of gene across cell lines
Measurement: gene expression by microarray

High expression (382):
C8orf34, LOC440028, RAB17, CCDC198, ZNF674, C3orf22, MARVELD3, GALNS, LYRM9, PTH2R, ZNF320, NMBR, ANKRD1, SMTNL2, SCTR, ROBO3, COL26A1, TREML1, ZFP2, CDH16, ZNF596, KLHL36, NFAT5, POFUT3, CCDC62,
PLEKHG4, EFCAB13, BEND3, SPATA9, SLC7A7, DNAH12, CATSPERG, TMEM86A, SHISA9, SLC25A30, ITFG1, NUAK2, SLC37A3, PRCP, ZXDA, SAT2, TTTY12, FCSK, MEGF8, DOCK11, SNAPC1, NEURL3, LINC00472, ANO6, HRK,
WWC1, MMP11, CRY1, TSC22D2, PNPLA6, NTN5, CNNM2, ADAM9, AIG1, HTR4, ZNF415, PAX2, KCNT1, ACTMAP, PTPRJ, ATP6AP2, PPME1, ANKRD2, TAF1C, RANBP17, PDE6A, VSTM1, MALAT1, CYP8B1, ZNF563,
BMPR1A, FTCD, LSMEM1, LINC00113, CRIM1, SIAE, EFHC1, GANAB, TMEM144, MAJIN, TLL2, ZNF18, SIRPG, BEND7, ZNF839, SLC17A5, RNF215, MSH4, SLC35F6, LAPTM4B, UGT1A6, LYG1, PSG3, IVNS1ABP, SLFN12,
ERLIN2, LOC100506124, PILRB, PRRT1, NHLRC3, ASIC4, TUBA4B, MPP3, GRN, PPARGC1A, OR8D2, AHSA2P, NPTXR, DNAJB13, RIC8B, KIF12, SLC6A16, LCN12, HKDC1, FRAS1, HSPB2, ZMAT1, SLC60A2, CLHC1, BRD8,
PADI3, NXPE4, IGHV4-31, CRYBB3, DBIL5P2, LINC01555, CYP3A7, SLC22A2, TRIM66, HMGCR, TPD52L3, NBAS, CSAD, MACROD2, ZNF558, PCSK4, COL11A2, AMFR, FAM9B, NEU2, HSD17B12, NRCAM, PBOV1, CHST3, ZNF449,
AFF1, DOCK3, SPINT3, PEX3, FGFR2, HEXD, PKD1L2, ITGB8, ANKRD6, PGC, KLHDC2, LOC100506691, KIF2B, C5, PREX2, HDHD5-AS1, PIK3IP1, LOC100507487, TMEM161A, LOC100132735, ERFE, ZNF83, ODAD1, CTBS, UCP3,
FOXJ1, GARIN1B, UNC50, ARHGEF28, PDPR, KATNIP, SLC12A5, EMX1, TM7SF2, SLC13A3, GRIN2B, ATXN1L, SLC23A1, CFAP47, JADE1, LINC00445, ASB12, DKKL1, LANCL1, NLRX1, IL36A, WDR27, SLC7A10, PLLP, EPG5,
DNAJB8, LMNTD2, CRYAB, LINC02860, ISYNA1, FAAH2, MAGT1, ZNF556, OBSCN, HOOK2, LCA5L, FLJ30679, MLXIPL, DCDC2, CPLANE1, TULP1, LOC100131347, ZNF518A, PDIA6, CFAP70, PRPF39, FOXRED2, TNFRSF10B, MTA2, PCAT4,
LOC100505650, PLAC8L1, ARL4D, SEPTIN8, PAX8, TSPAN12, LOC100506071, SIRT5, FBXO15, RWDD2A, AKR1E2, SLC41A2, ZGLP1, ADGRG1, SLC7A6, BBS2, GLB1, CHRNA10, CDIPT, ZNF665, MYOG, JKAMP, FAM182B, HOMER1, LOC728613,
PAQR6, AKAP14, KMT5C, WWOX, HSD3B2, GNS, MAP3K20, CFAP43, PPP1R9A, ZNF638, MMP15, LOC100288911, MGAT5B, CBLN1, SYCP1, BBC3, CENATAC, ZNF554, ALCAM, CDH1, VARS2, ETAA1, SYNGAP1, MIOX, ERVK13-1,
CDH24, DHRS2, TSPAN6, APBB3, LOC100506207, TSPYL2, PPM1L, ADAM10, LOC284600, RNF207, PARD3, LIPC, GPX5, VLDLR, AACSP1, TMIE, KISS1, LATS2, LOC100506098, ZNF165, ADM5, PNISR, DHCR24, FRMD1, SEMA3G,
CA5B, IRAK1BP1, COL20A1, TBC1D8, WNT8B, EML6, KCNJ16, GLI4, TAS2R50, GOLGA8A, NUTM1, MAP3K20-AS1, CCDC40, RFNG, ANOS1, HDDC2, LINC00309, BIVM, ELOVL7, MDH1B, AGER, PRDM10-DT, ITM2B, AKR1B1, LINC00593,
BICC1, AOC4P, AHI1, LOC100505498, SLC23A3, MSTN, ADAM17, ZNF816, LPIN1, DZIP3, LOC285847, KCNRG, CECR7, ITGAV, MDGA1, PM20D1, ZNF823, CCDC7, NEK8, SEMA6B, DDX3X, PAN2, CLEC4F, UBXN4, LGR4,
TRIM6, STT3A, RAPSN, CAVIN2, SLCO6A1, TMED10, ZDHHC7, ZNF248, TMEM139, PDGFC, ZNF33B, TMEM37, SARAF, LMBRD1, ZKSCAN3, ZBED2, ZNF69, RNF122, ULK4, SEMA4F, ZNF8, KRT74, RBAK, PGAP2, ARHGEF38,
CERT1, CEMIP2, CLDN2, PDIA4, MORN4, F9, ZNF19

Low expression (229):
IER5, MAGEF1, MRFAP1L1, WDR5, IMPDH1, ELOA, EMC3, RILPL2, SCFD2, RUVBL1, ACBD3, CLOCK, AVEN, RBM34, TPM3, CDIN1, PFDN2, TBC1D1, FAM20B, IPPK, SETD9, MCUB, ARPC4, TFCP2, HNRNPD,
UBAP2L, TXNDC9, PCYOX1L, CAMLG, MEOX2, EIF4G1, EIF2B3, MRTO4, UCHL5, UHMK1, ZNF106, ARAF, FBXO45, HSPA1B, H2AC16, GNB5, ZNF140, MARCKSL1, CHST14, GLRX2, GCSAML, ADD3, TYW2, GGH, ISY1,
LCMT2, LYPLAL1, ELF4, LARP1, RSPO2, CD3G, ARF1, GNB1, CKAP4, UTP23, IFT57, PLPP1, PDCD10, RRP15, PTP4A2, GABPB1, NCBP1, PHTF1, EOLA2, SNHG15, RGS2, RNF220, RBBP5, ENOX2, UTP6,
WDR1, FUBP1, TP53INP1, KBTBD7, LOC100499489, IFT70B, GLRX, CNBP, MAGOH, SLC1A4, KTI12, CBR1, ZSCAN4, FER1L6-AS1, INPP1, MKX, RAB7A, ARHGDIA, RBM23, MAPDA, HSD17B11, UGP2, MSH2, SLC25A43, NNT,
LOC100289361, TEFM, NDUFAF3, PHOX2A, CLNS1A, CCT7, TTLL9, HS3ST6, CROT, BLVRA, NOC4L, HADHA, UMPS, ABCE1, SLITRK6, NQO1, LEO1, KPNA1, LOC100507217, AKAIN1, PPIH, ZFP91, DENND4A, IAH1, TGFBRAP1,
TMPRSS13, TRAF5, PWP1, PRB1, NMI, PPP1R2, LOC100130452, TUBA1A, RPL35A, NMRAL2P, MAPK8IP1, STYXL2, GDF11, ZFP69B, CUL3, LOC100652911, SNW1, LINC02877, UBAC1, YPEL3, PICSAR, OXSR1, MMP10, CRLF3, TXN,
HSD11B2, SERBP1, LKAAEAR1, ZNF324, ATPAF1, MMP26, RRM1, VPS52, PIP4P2, FIS1, GMPPB, NCBP2, NTF3, FGFBP2, TECPR1, GALK1, PCDH11Y, BLMH, VAPA, EIF3J, LRFN1, HK1, PECR, FKBP5, NDUFAB1,
FUT4, SEC31A, SNRNP35, RNF7, SNAPIN, PCYT2, TP53TG1, GAPVD1, ADSS2, MIMS1, GOSR2, ARPC5L, OR1F2P, YWHAG, NUP88, CHFR, SMAP1, PUSL1, ADH4, FARSA, PSMD8, TRIM45, ZNF891, UBE2E2, FZD7,
ZCCHC17, LOC145783, FLG2, SMAP2, SNRPB, WASF2, MBD4, SPMIP4, GRIPAP1, TTLL7, LOC727924, RECQL, GDAP1, HCRT, TMEM41A, PRKACB, ST3GAL4, SRM, HPS3, GRPEL1, EXO5, SLC25A22, PEX19, CMSS1, SKIC8,
DEFB126, BPNT1, CCDC61, FAM241A
